GOMF_ACYLGLYCEROL_O_ACYLTRANSFERASE_ACTIVITY
Mus musculus, MSigDB 2026.2.Mm, GO molecular function

acylglycerol O-acyltransferase activity

Exact source: GO:0016411

Members (25):
Awat2, Gpat3, Abhd5, Agpat5, Mogat1, Agpat3, Pnpla5, Tmem68, Pnpla2, Gpat2, Pnpla3, Dgat2, Awat1, Lpcat2, Mogat2, Lclat1, Agpat4, Dgat1, Lpcat1, Mboat2, Dgat2l6, Pla2g15, Agpat1, Lpgat1, Agpat2
